# Regulation of Wnt Signaling Pathway, Planar Cell Polarity Pathway (GO:2000095)

Organism: Homo sapiens
Source: Enrichr library GO Biological Process 2026
Set type: genes annotated to a Gene Ontology biological process
Resource: http://www.geneontology.org/

Genes (9):
MLLT3, DKK1, DAB2, DACT1, RSPO3, NPHP3, NKD1, SPEF1, PLEKHA4
